microRNA set: TMEM140
Species: Homo sapiens
Database: miEAA, NPInter mature

microRNAs (5):
hsa-miR-1289, hsa-miR-3198, hsa-miR-424-3p, hsa-miR-4274, hsa-miR-4309
